familial visceral amyloidosis
Homo sapiens, GenCC gene-disease validity submissions

Identifier: MONDO:0007099

Genes (4):
- LYZ (lysozyme): moderate (autosomal dominant, Ambry Genetics); strong (autosomal dominant, Labcorp Genetics (formerly Invitae)) PMID:8464497 PMID:8566845; strong (autosomal dominant, PanelApp Australia) PMID:1808634 PMID:8464497
- APOA1 (apolipoprotein A1): strong (autosomal dominant, Ambry Genetics); strong (autosomal dominant, Labcorp Genetics (formerly Invitae)) PMID:2123470 PMID:7583566
- B2M (beta-2-microglobulin): limited (autosomal dominant, Labcorp Genetics (formerly Invitae)) PMID:22693999 PMID:24014031
- FGA (fibrinogen alpha chain): moderate (autosomal dominant, Ambry Genetics); strong (autosomal dominant, Labcorp Genetics (formerly Invitae)) PMID:8113408 PMID:10825402; strong (autosomal dominant, PanelApp Australia) PMID:19073821
